nephrotic syndrome type 1
Rattus norvegicus, Alliance of Genome Resources disease annotations

A familial nephrotic syndrome characterized by prenatal onset of massive proteinuria followed by steroid resistant renal disease that has material basis in homozygous or compound heterozygous mutation in the NPHS1 gene on chromosome 19q13.

Identifier: DOID:0080390
Synonyms: congenital nephrosis 1, Finnish type; Congenital nephrotic syndrome 1; Congenital nephrotic syndrome, Finnish type; Finnish congenital nephrosis; Finnish congenital nephrotic syndrome; idiopathic nephrotic syndrome
Parent terms: is a autosomal recessive disease; is a familial nephrotic syndrome
Evidence codes: IEA electronic annotation

Associated genes (2):
- Ccl11 (C-C motif chemokine ligand 11): marker via orthology, IEA based on CCL11 (Hsa)
- Nphs1 (NPHS1 adhesion molecule, nephrin): implicated via orthology, IEA based on NPHS1 (Hsa), hbs (Dme), nphs1 (Dre), sns (Dme)
